carboxylesterase activity
Pseudomonas aeruginosa PAO1, Gene Ontology annotations

Catalysis of the reaction: a carboxylic ester + H2O = a carboxylate + an alcohol + H+.

Identifier: GO:0106435
Parent terms: is a carboxylic ester hydrolase activity
Aspect: molecular function
Evidence codes: IBA biological aspect of ancestor; IDA direct assay; IEA electronic annotation

Genes annotated directly (3):
- estA (esterase): enables, IDA PMID:20931591; IEA
- PA3750 (hypothetical protein): enables, IBA
- tesA (esterase TesA): enables, IDA PMID:20931591; IEA; IBA
